Set: Gingiva
Species: Homo sapiens
Database: Enrichr library Jensen TISSUES
Set type: genes or proteins expressed in a tissue or cell type
Resource: http://tissues.jensenlab.org/

Genes (69):
TIMP2 IL10 MMP9 TLR4 IL6 BGLAP MMP3 PLG TECR MAPK8 GPI JPH2 KRT4 DNAJB7 CXCL8 DEFB4A TNFRSF11B KRT14 DEFB103A SMARCA2 ICAM1 MMP8 AMTN KRT19 CASP3
FGF7 CD79A HACD1 IFNG MMP2 MUL1 IL17A TNF MIR3917 DEFB1 TNFSF11 CCL2 EDC4 SOS1 TIMP1 SASS6 IL4 TLR2 CCL20 CAMP HSA-MIR-205-3P ACP5 IL1A DEFB103B FGG
CD40LG SMARCA4 IL1B FAM20A ELANE MMP13 PTGS2 ANTXR2 CRP MMP1 CCN2 IVL SERPINB2 GIN1 CD4 SERPINF2 DEDD PHF20 TGFB1
